Organism: Candida dubliniensis CD36
Source: Gene Ontology annotations
Aspect: cellular component
Evidence codes: IEA electronic annotation

Genes annotated directly (1):
- CD36_05450 (uncharacterized protein): part of, IEA

GO term: brahma complex
A SWI/SNF-type complex that contains 8 to 14 proteins, including both conserved (core) and nonconserved components; contains the ATPase product of the Drosophila brm (brahma) or mammalian SMARCA2/BAF190B/BRM gene, or an ortholog thereof.
Identifier: GO:0035060
Synonyms: BRM complex
Parent terms: is a SWI/SNF superfamily-type complex
